Organism: Homo sapiens
Source: ChEA3 tissue library, liver
Content: genes co-expressed with the factor in samples of this tissue

Co-expressed genes (300):
IL17REL, RP11-557C9.3, DUSP26, RP11-197B12.1, KRTAP19-8, YY1P2, RP11-331O9.2, SHOX2, RP11-467D10.2, PANX2, SLC28A2, RP11-272M24.2, SLC45A2, POU3F4, CCKAR, GLP1R, TTLL8, GRM1, OTX1, CCR10, SLC29A4, RP11-25P11.2, KRTAP8-2P, POU2AF2, EMID1,
MCCD1, OR8K4P, RP1-43O17.1, ZCCHC12, MDK, COL2A1, COL22A1, MYO18B, RIBC2, MTND3P20, RP11-44F21.4, INPP5J, ASB11, AP000344.4, PATE3, RP11-97F8.1, NDUFS5P2, MBOAT4, PLCXD1, TRMU, CD7, RP3-477O4.5, CADM4, RP5-965K10.3, RP1-273G13.2,
OXT, ADAM11, RP1-43O17.2, TEX47, ISYNA1, ASPNAT, RP11-572C15.3, LMF2, AP000567.27, KRABD3, RP11-253M7.3, AURKB, NR0B1, GTSE1, CCDC134, BCAM, SLC1A4, UNC119, BUB1, RPL34P6, WFDC2, AC002075.3, RP11-551L14.7, GS1-69O6.1, NCAPH2,
BNIP3P16, NHLRC4, KRTAP19-5, RP11-616L12.4, ADGRL1, BLMH, RP1-191J18.65, IGLV3-4, HMGB1P36, SEPHS2P1, PDX1, RP5-1119A7.11, DDX6P2, SBF1, AC003002.4, DCAF12L1, AP1B1, NACAP2, CDKN2C, CCL26, RP1-261G23.4, AL590762.11, COL9A1, ZKSCAN7P1, SKA2P1,
TCP10L2, CTD-2293H3.3, SPAG6, UBE2NP1, FANCG, OR7E5P, POLA2, RP11-457K10.2, H4C1, TMEM167AP1, RCC1, SH3BP1, KRTAP8-3P, ALOX12P1, U91328.2, RP13-926M18.1, FAM222A, PNLIP, SLC17A8, ENTR1P2, AMHR2, MCM5, TROAP, ARPC3P2, HS6ST2,
RP11-832N8.1, TMEM151B, INCENP, TRAV38-1, SLC29A4P2, RP11-181C21.4, TMEM65, FAM86GP, KCP, ABCB9, DIPK1B, XRCC6, AL021546.6, HSPE1P27, RTL1, SLC9B1, RP11-392P7.1, ZNF804B, CENPA, CTD-2290P7.1, RBBP7, MIOX, HSPE1P8, CCDC154, ATP8B2,
MEP1A, FBLN1, NEK2, PPM1G, RP11-231E6.3, RPS15AP7, DSCC1, PSKH2, DEFA9P, TMEM201, RP11-69H7.4, COL26A1, MPRIPP1, ACSBG2, H4C9, AC007899.3, CLEC6A, CBY2, CST5, ADM2, CFAP276, TP53TG5, ALYREF, ABCB5, SOCS5P4,
SMIM1, UNC13B, PODXL2, AK4P4, NRSN2, TEX46, GNAT2, NDUFAF4P4, SF3A3, PIF1, RP13-650G11.1, PFAS, SIM1, RP3-431C21.1, RP11-501C14.7, KLHDC8B, H3C6, RP11-463C14.1, CADPS, IGF2BP1, MRPS18CP4, RPS7P12, MED22, HNRNPKP1, RP11-373A6.1,
RP11-805F19.4, CARD10, B3GNT7, RP11-22B23.2, H2AX, AC009133.23, FSCN1P1, RP11-241J12.1, AD000671.6, IGSF3, DBF4B, ELP1, MCM2, SPINDOC, FAM74A3, CTD-2515H24.1, CERS1, RAD54L, MCM3, C10orf62, PKN3, MAP3K9, NELFB, MAMSTR, ISCA1P3,
RP11-368M16.5, PGAM1P11, RADX, NCAPD2, SACK1D, RP11-68E19.1, UBA52, C5orf34, AC006335.2, KIF20A, RPL35, RP11-861L17.2, RACGAP1, SSC4D, LDHAL6FP, TIMELESS, ZC3H18, SALL2, RBM4, TRBV21-1, LCN10, CCT6A, MOV10, RP11-172F4.2, RPL7AP65,
RPL7A, ACACA, H2AC25, HNRNPA1P13, TRAIP, RRP7A, ZWILCH, KIF4A, STIP1, TMCO2, RP11-315O8.1, MELK, INSM1, FOXO6, FAM171A2, BRMS1, GDF11, RP11-432B6.3, RPSA, SF3B2, STMN3, PLXNC1, GGA1, CASTOR2, DBP,
FIGNL1, DNMT1, KIF2C, H2BC6, CAD, GPR88, SOCS7, RAVER2, EZH2, NUP188, NDC80, SNRNP200, ZNF607, NCAPG2, NAA40, CDC6, CLC, TRGVA, RPL31P57, SPAG5, APOBEC3B, RRM1, TEX55, MCM6, DGAT2L7P

Transcription factor: TCF24 (transcription factor 24)
